# ZNF66 (zinc finger protein 66)

Organism: Homo sapiens
Source: ChEA3 tissue library, heart
Content: genes co-expressed with the factor in samples of this tissue

Co-expressed genes (300):
CACNB4, SLC18A1, GSTA10P, TMEM266, ANKRD20A19P, TXNL1, AP002962.1, IL7, MICOS10-NBL1, ATP7A, GNB1L, NTAN1, GMFG, MAB21L3, ZNF675, RINT1, RAB4B, SLC43A2, FAM117A, PTK2B, PLPP5, PTPN2, CCDC88B, TMEM161B, DDX10,
CRTC2, ZNF90, INPP5B, COG1, POLI, TENT5C, NBEAL2, ECHDC1, KCNE4, CHD7, CYSLTR1, PAXBP1, GATD1, EPHB4, VPS37A, VPS29, NPRL3, NBR1, PCID2, PSMD14, RB1, NAA15, FAM53B, HLA-DQA1, CCT7,
GSTT1, SUPT4H1, GATAD2A, PLIN5, LTBP3, PIKFYVE, LPGAT1, PTGES3, RAB11FIP1, ELOVL5, SNRPD3, H4C3, ATP6V0D1, PGM5P2, WBP4, SLC2A14, CA1, STARD9, KREMEN1, NDUFV3, RRAS, SELENOF, SNRK, C19orf25, RESF1,
BIRC2, CTC1, AOPEP, PRPSAP1, GFI1B, ZC3H7B, FER, SMARCC2, SRCAP, SAR1A, RIF1, FDPS, ADAR, BRWD1, SIAE, SYNE1, RP11-286N22.8, MAU2, SHOC2, NBPF9, YBX1, ARPC5, JUNB, IMMT, MACROH2A1,
GAB1, PTPRJ, PGD, MCM4, TARDBP, MGAM, ZNF638, ALDH2, APOB, FKBP5, IQGAP1, IPO5, FCGR2A, PCSK7, MTRNR2L4, FTO, RPL21, SEPTIN11, NCOA4, SOD2, MORC4, DCBLD2, ATP5MC3, CFLAR, RP11-689E3.2,
RP11-753E22.3, AC092646.1, RAC1P7, RP11-746P2.5, RPS3AP35, RP1-81D8.5, RP11-303G3.9, AC007326.12, RP11-382N13.4, MRPS6P4, RP11-138C24.2, RP11-115M14.1, RP11-811I15.1, AC079987.2, RP3-340H11.2, RP11-293G6__B.8, OR8G3, UBE2Q2P4Y, UBE2Q2P5Y, CTA-326K9.1, CTD-2537L20.1, RPL26P31, RP11-580P21.1, OR5P4P, RP11-351E7.2,
CTB-23I7.1, RP11-306K13.1, RP4-551E13.2, RP11-332E19.1, KRT8P27, MTND1P34, KB-226F1.5, RP11-97F8.1, RP11-529O20.2, RP11-353J17.3, MTHFD2P2, RP11-51E20.1, RP11-313I2.5, PGBD4P4, CYCSP8, RP11-475D10.5, RP11-690D19.4, GAPDHP56, AC000362.1, PLEKHG7, RP11-313C15.2, CAPNS1P1, APOBEC3AP1, RP11-417D4.1, RP11-346C16.6,
KLF8P1, RP3-363L9.1, PHF5AP1, DUTP4, UBE2Q2P9, GNG10P1, RP11-397K18.1, AC007204.3, RP3-344J20.1, ADAD1P2, RP11-191H23.1, CTB-179I1.3, RP11-831F12.4, CTD-2335O3.2, RP11-846F4.10, RP1-305G21.1, RP11-598O12.1, RP11-39H3.1, OR5AM1P, RP6-14C6.3, OR51F2, RPA2P1, CTD-2266L18.1, TMEM248P1, RP11-111A24.2,
PDCL2P1, RP11-467P22.5, RP11-320N7.1, VDAC1P12, CTB-113I20.1, OR6D1P, AC137527.2, RP11-500M10.1, RP11-478L17.1, RP11-274E7.1, MTND6P25, NDUFS5P1, RP11-88L20.1, RP11-787P24.4, DEFB131A, RP11-427E4.1, RP1-253B10.2, OR10G5P, RP11-390F10.3, RP11-75A5.1, RPS17P11, RPL31P53, OR10D3, RP11-87N24.1, RP6-43L17.2,
RP11-241I20.1, TRBV7-4, RP11-697G4.4, AC013410.2, RP11-366M4.14, RP11-463C14.1, HSPD1P21, H4C7, RP11-483M24.2, RP11-9M16.3, SLC9A3P2, OR8B2, AC103563.2, RP11-338I24.1, RP11-232D9.4, RP11-758M4.3, AC006262.11, RP11-79J24.1, AC100821.1, SFR1P2, RP11-335E8.1, CYCSP17, OR2H4P, HSPA8P17, EIF5P2,
RPL5P2, AC062016.3, OR5BP1P, CCDC34P1, TRIM77, RP11-215C7.3, OR8F1P, OR56A4, OR51N1P, ST6GALNAC2P1, PRPS1P1, RP11-895M11.2, AC114755.5, SNRPGP13, OR2J3, OR51S1, RP11-11A5.1, FAM8A5P, AC093166.4, CRISP1, RP11-651K21.1, RP11-169K19.1, AC012306.2, AC009784.4, COX6CP7,
HMGB3P30, AL591704.7, OR51F1, RP11-440D17.2, RP11-496B10.1, AC007253.1, SOCS2P2, RP11-185O21.1, OR51A3P, RP11-136H13.2, RP11-136I13.2, MTND5P20, SRGNP1, RP11-169I9.2, BIRC8, GPN3P1, AJ239321.3, RP11-678B3.1, OR52E5, RP13-213K19.1, CTD-2324A24.2, RP13-644M16.1, OR10D5P, RP1-20I3.3, MARK2P5
